# EGFLAM

Organism: Homo sapiens
Source: miEAA, miRTarBase mature

microRNAs (16):
hsa-miR-5089-5p hsa-miR-6778-5p hsa-miR-335-5p hsa-miR-6809-3p hsa-miR-6817-3p hsa-miR-4753-3p hsa-miR-6873-3p hsa-miR-4320 hsa-miR-4654 hsa-miR-130b-5p hsa-miR-4768-5p hsa-miR-4769-5p hsa-miR-4648 hsa-miR-1233-5p hsa-miR-6833-3p hsa-miR-7110-3p
